Organism: Rattus norvegicus
Source: Gene Ontology annotations
Aspect: biological process
Evidence codes: IEA electronic annotation; ISO sequence orthology

Genes annotated directly (4):
- Brf1 (BRF1 general transcription factor IIIB subunit): involved in, IEA
- Brf2 (BRF2 general transcription factor 3B subunit): involved in, IEA
- Gtf2b (general transcription factor IIB): involved in, IEA
- Nfkbiz (NFKB inhibitor zeta): involved in, IEA; ISO

Further genes annotated to more specific terms (34):
Baz2a, Dr1, ENSRNOG00000064241, Esr1, Gtf2a2, Gtf2e1, Gtf2e2, Gtf2f2, Polr1e, Rrn3, Slc25a2, Smarca4, Smarcb1, Taf1, Taf10, Taf11, Taf11l1, Taf12, Taf13, Taf1b, Taf1c, Taf2, Taf3, Taf4, Taf5,
Taf6, Taf6l, Taf7, Taf7l, Taf8, Taf9, Tbp, Ubtf, Ubtfl2

GO term: transcription preinitiation complex assembly
The formation of a large multiprotein-DNA complex that self-assembles on gene promoter through the sequential recruitment of the general initiation factors that compose the preinitiation complex (PIC). The PIC engages the RNA polymerase on its DNA template strand and sparks polymerization of the first few RNA nucleotides.
Identifier: GO:0070897
Synonyms: DNA-dependent transcriptional preinitiation complex assembly; DNA-templated transcriptional preinitiation complex assembly
Parent terms: is a protein-DNA complex assembly; part of DNA-templated transcription initiation
Child terms with annotated genes: RNA polymerase I preinitiation complex assembly (10); RNA polymerase II preinitiation complex assembly (26)
